# Human papillomavirus 130 E7 (gene: E7)

Organism: Homo sapiens
Source: Enrichr library Virus-Host PPI P-HIPSTer 2020
Set type: human proteins that interact, or are predicted to interact, with a virus or viral protein
Resource: http://phipster.org/

Genes (20):
- ARHGEF4 (Rho guanine nucleotide exchange factor 4)
- ESR1 (estrogen receptor 1)
- EGFR (epidermal growth factor receptor)
- RAD23B (RAD23 nucleotide excision repair protein B)
- GRB2 (growth factor receptor bound protein 2)
- MSN (moesin)
- SQSTM1 (sequestosome 1)
- EZR (ezrin)
- SRC (SRC proto-oncogene, non-receptor tyrosine kinase)
- UBC (ubiquitin C)
- FN1 (fibronectin 1)
- SUMO2 (small ubiquitin like modifier 2)
- CSNK2A1 (casein kinase 2 alpha 1)
- ELAVL1 (ELAV like RNA binding protein 1)
- SUMO1 (small ubiquitin like modifier 1)
- ITGA4 (integrin subunit alpha 4)
- UBD (ubiquitin like modifier D)
- TARS1 (threonyl-tRNA synthetase 1)
- VARS1 (valyl-tRNA synthetase 1)
- EP300 (EP300 lysine acetyltransferase)
